# POU2F2 (POU class 2 homeobox 2)

Organism: Homo sapiens
Source: ChEA3 tissue library, breast
Content: genes co-expressed with the factor in samples of this tissue

Co-expressed genes (300):
HMGB1P3, IL1RAPL1, BTN3A2, CWC15, LRRC69, PHACTR1, POLR3GL, RP11-631M6.2, TAOK3, DUXA, ZNF502, GOLGA6L10, XAGE1B, LYAR, NABP1, AC133965.1, CNNM2, RP11-354K4.1, METAP2, WBP4, CWF19L2, SP100, HMGB1P21, TTL, GPANK1,
RP11-484L7.1, CIRSR, C3orf62, LCMT2, CLEC17A, PIN4, CD22, FAM133DP, VDAC1P8, SLITRK5, XAGE1A, MAFF, ANKRD20A4P, BEX5, ANKRD20A1, RPS6KA6, SYF2, ATAD3C, RP11-560B16.5, DLEC1, PSMG4, RP11-290O12.1, PAX5, NEUROD1, GNAI2,
GLTP, TTF1, PLD4, RTF1, NCALD, PLEKHA3, CHRNB1, ING2, LIMD2, RPSAP52, TVP23A, TTC1, RP11-324H7.1, CCDC180, TBC1D3I, RHOQP1, TCEAL9, PALS2, SNRNP27, CSF2, RP11-38O23.4, TNFSF13B, FMNL1, CATSPERH, RPSAP48,
SLC4A1, DYNC2I1, AC027612.6, USP4, UPF3A, CTC-554D6.1, CD72, PAEP, PTGDR2, KCNJ15, MAP7D3, SP140, RP4-814D15.2, RPL37A, FRG1, RP11-454F8.2, TRIM13, CHRNE, MC5R, CADM1, GGNBP2, MPHOSPH8, FAM78A, AP4M1, PIK3CD,
TRAF1, MEA1, CDH4, EVI5, TM4SF20, RPS15AP10, ARHGAP30, NCKAP1L, CD79A, NBPF9, CEP164, REXO2, MOB3A, EIF5B, LYL1, RP11-673C5.1, LDHC, RP11-1060J15.5, RAB27A, NUCLEOLINP1, ZSWIM7, LARP6, SNX20, TMEM171, NMT2,
UQCC5, ORAI1, CARD8, SASH3, CXCR5, DNASE1L3, AC098614.2, MIA2, NBPF20, DND1, CD19, DOK3, IFI27L2, RP11-8L18.2, CACNA2D4, CFAP107, NKAPD1, PTPN7, HABP4, NSRP1, CARD6, FRG1BP, C19orf18, MS4A1, ATP6V1E2,
NRDE2, CCDC34, AAK1, CR2, CORO1A, APBB1IP, GRK4, PAQR7, UPF3AP2, SREK1IP1, LAT2, MYO1G, EMP3, FAM133A, GALT, CTC-479C5.12, TCL1A, BTN2A2, ORAI2, RIOK1, MRPS31, CCDC66, ZFP82, HMGN1P8, RP1-272E8.1,
ZCCHC17, SLC4A1AP, NOL7, SCAPER, TMEM92, CLDN22, FCRLA, TRIM61, RPS26, AC007040.11, ITGAX, LILRB1, APOBEC3G, NAPSB, BRD7, LST1, HEPACAM, KRTAP4-16, HSP90AB6P, RP11-810D13.1, KCNJ3, AC009950.1, BRD9, FCRL1, PWP1,
PAFAH1B2, GAD2, CTD-3199J23.6, ZEB1, KHDRBS3, HSPBAP1, RAD54L2, TRIOBP, MT-ATP6, PDCD7, URAHP, SNRNP35, BLACE, ST3GAL2, RPLP1, ZNF302, PLP2, NUDCD2, RAB13, RP11-345K20.2, TAF10, EME1, USP48, SOX11, NEDD4L,
PRELID2, HMGN1P16, ABCF1, STIMATE-MUSTN1, HVCN1, DDX27, HRH1, BATF3, AGBL3, AC009502.1, JAK3, GDPGP1, UPF3AP3, PCBD2, CD6, SUFU, RIPOR2, ADAMTS6, TMEM53, CARD11, SLC17A9, RPL31, NXPE3, PRKCB, CORT,
UQCR11, OAF, SNX21, DCAF8L2, RBM25, KNOP1P4, NFKBIE, LSAMP, TMC8, PDK1, DARS1, GALM, WNT2B, DPP6, PARVG, FEZ2, CLSPN, PAQR8, SLITRK2, SMIM12, CLEC2D, ZNF121, DNMT3A, MCMDC2, RGS16,
HSD17B11, RP11-179A10.2, CNTRL, C16orf54, RPL34, SLU7, DENND3, CCDC88B, RPLP0P2, COL19A1, MYO1F, PPP1R3E, FCMR, GEMIN7, HTRA2, AP1M1, MYO10, XXBAC-BCX105D18.9, TOMM7, LENG9, CCRL2, CD37, CIITA, MMP24, POFUT4
